Organism: Homo sapiens
Source: miEAA, GO Annotations indirect mature

microRNAs (17):
hsa-miR-1226-5p hsa-miR-1268a hsa-miR-1268b hsa-miR-24-3p hsa-miR-26b-5p hsa-miR-3616-3p hsa-miR-3937 hsa-miR-4511 hsa-miR-4666b hsa-miR-4710 hsa-miR-4721 hsa-miR-4780 hsa-miR-5011-3p hsa-miR-542-3p hsa-miR-623 hsa-miR-6780b-3p hsa-miR-6841-3p

microRNA set: cortisol biosynthetic process (GO:0034651)
